# somatic stem cell population maintenance (GO:0035019)

Organism: Homo sapiens
Source: miEAA, GO Annotations indirect mature

microRNAs (398):
hsa-let-7b-5p, hsa-miR-1-3p, hsa-miR-101-3p, hsa-miR-101-5p, hsa-miR-105-5p, hsa-miR-106a-5p, hsa-miR-106b-5p, hsa-miR-1181, hsa-miR-1205, hsa-miR-122-5p, hsa-miR-1227-5p, hsa-miR-124-3p, hsa-miR-1245b-3p, hsa-miR-1247-5p, hsa-miR-125a-3p, hsa-miR-125a-5p, hsa-miR-125b-2-3p, hsa-miR-125b-5p, hsa-miR-126-3p, hsa-miR-127-3p, hsa-miR-1270, hsa-miR-1277-5p, hsa-miR-128-1-5p, hsa-miR-128-2-5p, hsa-miR-128-3p,
hsa-miR-1301-5p, hsa-miR-132-3p, hsa-miR-1323, hsa-miR-134-5p, hsa-miR-136-5p, hsa-miR-138-2-3p, hsa-miR-138-5p, hsa-miR-140-3p, hsa-miR-140-5p, hsa-miR-142-3p, hsa-miR-142-5p, hsa-miR-144-3p, hsa-miR-145-3p, hsa-miR-145-5p, hsa-miR-146a-5p, hsa-miR-1470, hsa-miR-149-5p, hsa-miR-150-5p, hsa-miR-155-5p, hsa-miR-1587, hsa-miR-15a-5p, hsa-miR-15b-5p, hsa-miR-16-5p, hsa-miR-17-5p, hsa-miR-181a-3p,
hsa-miR-181a-5p, hsa-miR-181b-2-3p, hsa-miR-181b-3p, hsa-miR-181b-5p, hsa-miR-181c-5p, hsa-miR-181d-5p, hsa-miR-185-3p, hsa-miR-186-5p, hsa-miR-18a-5p, hsa-miR-1908-5p, hsa-miR-1909-3p, hsa-miR-190a-3p, hsa-miR-194-3p, hsa-miR-195-5p, hsa-miR-196a-5p, hsa-miR-199a-5p, hsa-miR-200c-3p, hsa-miR-203b-3p, hsa-miR-206, hsa-miR-20a-5p, hsa-miR-20b-5p, hsa-miR-21-5p, hsa-miR-2110, hsa-miR-221-3p, hsa-miR-221-5p,
hsa-miR-2355-5p, hsa-miR-23a-5p, hsa-miR-23b-5p, hsa-miR-2467-3p, hsa-miR-25-5p, hsa-miR-26b-5p, hsa-miR-27a-3p, hsa-miR-27b-3p, hsa-miR-29a-3p, hsa-miR-29b-3p, hsa-miR-29c-3p, hsa-miR-302a-3p, hsa-miR-302a-5p, hsa-miR-302b-3p, hsa-miR-302c-3p, hsa-miR-302d-3p, hsa-miR-302e, hsa-miR-3119, hsa-miR-3136-5p, hsa-miR-3138, hsa-miR-3147, hsa-miR-3148, hsa-miR-3151-5p, hsa-miR-3154, hsa-miR-3160-3p,
hsa-miR-3174, hsa-miR-3180, hsa-miR-3180-3p, hsa-miR-3183, hsa-miR-3186-3p, hsa-miR-3187-3p, hsa-miR-3194-3p, hsa-miR-3196, hsa-miR-320a-3p, hsa-miR-329-3p, hsa-miR-335-5p, hsa-miR-338-5p, hsa-miR-33a-3p, hsa-miR-340-5p, hsa-miR-342-5p, hsa-miR-345-3p, hsa-miR-34a-5p, hsa-miR-34b-3p, hsa-miR-34c-5p, hsa-miR-3609, hsa-miR-3617-5p, hsa-miR-362-3p, hsa-miR-3620-5p, hsa-miR-3670, hsa-miR-3674,
hsa-miR-3678-3p, hsa-miR-3680-3p, hsa-miR-3689d, hsa-miR-369-3p, hsa-miR-3714, hsa-miR-371a-5p, hsa-miR-371b-5p, hsa-miR-372-3p, hsa-miR-372-5p, hsa-miR-373-3p, hsa-miR-373-5p, hsa-miR-374a-5p, hsa-miR-374b-3p, hsa-miR-374c-5p, hsa-miR-375-3p, hsa-miR-378a-3p, hsa-miR-378b, hsa-miR-378c, hsa-miR-378d, hsa-miR-378e, hsa-miR-378f, hsa-miR-378h, hsa-miR-378i, hsa-miR-3910, hsa-miR-3942-3p,
hsa-miR-3943, hsa-miR-3973, hsa-miR-3974, hsa-miR-410-3p, hsa-miR-412-3p, hsa-miR-421, hsa-miR-422a, hsa-miR-424-5p, hsa-miR-4251, hsa-miR-4255, hsa-miR-4260, hsa-miR-4265, hsa-miR-4271, hsa-miR-4277, hsa-miR-4282, hsa-miR-4283, hsa-miR-429, hsa-miR-4296, hsa-miR-4311, hsa-miR-4319, hsa-miR-4322, hsa-miR-4323, hsa-miR-4324, hsa-miR-433-5p, hsa-miR-4420,
hsa-miR-4422, hsa-miR-4425, hsa-miR-4433a-3p, hsa-miR-4434, hsa-miR-4435, hsa-miR-4439, hsa-miR-4457, hsa-miR-4462, hsa-miR-4467, hsa-miR-4480, hsa-miR-4487, hsa-miR-4489, hsa-miR-4492, hsa-miR-4498, hsa-miR-449a, hsa-miR-449b-5p, hsa-miR-450b-5p, hsa-miR-4516, hsa-miR-452-5p, hsa-miR-4524a-5p, hsa-miR-4524b-5p, hsa-miR-4531, hsa-miR-4537, hsa-miR-455-3p, hsa-miR-4638-3p,
hsa-miR-4656, hsa-miR-4660, hsa-miR-4664-5p, hsa-miR-4667-3p, hsa-miR-4667-5p, hsa-miR-4668-5p, hsa-miR-4671-5p, hsa-miR-4675, hsa-miR-4676-3p, hsa-miR-4683, hsa-miR-4690-5p, hsa-miR-4691-5p, hsa-miR-4693-3p, hsa-miR-4693-5p, hsa-miR-4699-3p, hsa-miR-4700-5p, hsa-miR-4701-5p, hsa-miR-4704-3p, hsa-miR-4708-3p, hsa-miR-4717-3p, hsa-miR-4719, hsa-miR-4723-3p, hsa-miR-4725-3p, hsa-miR-4732-3p, hsa-miR-4741,
hsa-miR-4742-5p, hsa-miR-4747-5p, hsa-miR-4752, hsa-miR-4767, hsa-miR-4768-3p, hsa-miR-4778-5p, hsa-miR-4781-5p, hsa-miR-4786-5p, hsa-miR-4793-5p, hsa-miR-4794, hsa-miR-4796-3p, hsa-miR-4800-5p, hsa-miR-4802-3p, hsa-miR-484, hsa-miR-486-3p, hsa-miR-494-3p, hsa-miR-495-3p, hsa-miR-497-5p, hsa-miR-5001-5p, hsa-miR-5002-3p, hsa-miR-5002-5p, hsa-miR-503-5p, hsa-miR-505-3p, hsa-miR-506-3p, hsa-miR-507,
hsa-miR-5100, hsa-miR-513b-5p, hsa-miR-515-5p, hsa-miR-516a-3p, hsa-miR-516b-3p, hsa-miR-5196-3p, hsa-miR-5196-5p, hsa-miR-519d-3p, hsa-miR-519e-5p, hsa-miR-520a-3p, hsa-miR-520b-3p, hsa-miR-520c-3p, hsa-miR-520d-3p, hsa-miR-520e-3p, hsa-miR-520g-3p, hsa-miR-520h, hsa-miR-522-3p, hsa-miR-524-3p, hsa-miR-524-5p, hsa-miR-525-3p, hsa-miR-526b-3p, hsa-miR-539-5p, hsa-miR-548ac, hsa-miR-548ae-3p, hsa-miR-548ah-3p,
hsa-miR-548ah-5p, hsa-miR-548aj-3p, hsa-miR-548am-3p, hsa-miR-548ao-3p, hsa-miR-548aq-3p, hsa-miR-548at-3p, hsa-miR-548ay-3p, hsa-miR-548bb-3p, hsa-miR-548c-3p, hsa-miR-548d-3p, hsa-miR-548h-3p, hsa-miR-548j-3p, hsa-miR-548l, hsa-miR-548n, hsa-miR-548o-3p, hsa-miR-548s, hsa-miR-548x-3p, hsa-miR-548z, hsa-miR-552-3p, hsa-miR-557, hsa-miR-558, hsa-miR-5589-3p, hsa-miR-5590-3p, hsa-miR-562, hsa-miR-564,
hsa-miR-5691, hsa-miR-5701, hsa-miR-5703, hsa-miR-582-5p, hsa-miR-584-3p, hsa-miR-588, hsa-miR-590-3p, hsa-miR-592, hsa-miR-6073, hsa-miR-6083, hsa-miR-6132, hsa-miR-6134, hsa-miR-616-5p, hsa-miR-620, hsa-miR-624-3p, hsa-miR-625-5p, hsa-miR-627-3p, hsa-miR-638, hsa-miR-641, hsa-miR-642a-5p, hsa-miR-646, hsa-miR-6499-3p, hsa-miR-6502-3p, hsa-miR-6502-5p, hsa-miR-6504-3p,
hsa-miR-6505-5p, hsa-miR-6507-3p, hsa-miR-651-3p, hsa-miR-6516-5p, hsa-miR-653-3p, hsa-miR-655-3p, hsa-miR-656-3p, hsa-miR-663a, hsa-miR-664a-5p, hsa-miR-670-5p, hsa-miR-671-5p, hsa-miR-6722-3p, hsa-miR-6734-3p, hsa-miR-6749-3p, hsa-miR-6752-3p, hsa-miR-6754-3p, hsa-miR-6756-3p, hsa-miR-676-5p, hsa-miR-6760-3p, hsa-miR-6769a-3p, hsa-miR-6769b-3p, hsa-miR-6770-5p, hsa-miR-6780b-5p, hsa-miR-6781-5p, hsa-miR-6787-5p,
hsa-miR-6792-3p, hsa-miR-6793-3p, hsa-miR-6793-5p, hsa-miR-6796-3p, hsa-miR-6805-3p, hsa-miR-6814-3p, hsa-miR-6816-5p, hsa-miR-6820-5p, hsa-miR-6829-5p, hsa-miR-6833-5p, hsa-miR-6835-3p, hsa-miR-6836-5p, hsa-miR-6838-5p, hsa-miR-6847-5p, hsa-miR-6851-5p, hsa-miR-6853-5p, hsa-miR-6872-5p, hsa-miR-6884-3p, hsa-miR-6888-5p, hsa-miR-711, hsa-miR-7111-3p, hsa-miR-7112-5p, hsa-miR-7113-3p, hsa-miR-7151-3p, hsa-miR-7158-3p,
hsa-miR-7159-5p, hsa-miR-7162-5p, hsa-miR-744-5p, hsa-miR-7515, hsa-miR-762, hsa-miR-7844-5p, hsa-miR-7847-3p, hsa-miR-7853-5p, hsa-miR-8073, hsa-miR-8089, hsa-miR-8485, hsa-miR-892c-3p, hsa-miR-9-3p, hsa-miR-9-5p, hsa-miR-921, hsa-miR-92a-3p, hsa-miR-92b-3p, hsa-miR-93-5p, hsa-miR-936, hsa-miR-942-3p, hsa-miR-943, hsa-miR-9500, hsa-miR-99a-5p
